Gene list: GOBP_NEGATIVE_REGULATION_OF_LEUKOCYTE_CHEMOTAXIS
Species: Mus musculus
Database: MSigDB 2026.2.Mm, GO biological process
Description: negative regulation of leukocyte chemotaxis
Exact source: GO:0002689

Members (20):
Ccn3, Nbl1, Mmp28, Slamf8, Gpr18, Grem1, Tnfaip6, Dpp4, Padi2, Stap1, AI182371, C5ar2, Hc, Slit2, Klrk1, Cyp19a1, Dusp1, Mif, Rin3, Ccl2
